Fibrinogen assay
Homo sapiens, DisGeNET, all sources

UMLS: C0337428
Class: Laboratory Procedure

Score 0.1 to 0.3 (55):
CAPN3, CPS1, DHODH, FGA, FGB, FGG, GALNT2, GSTM5, HDLBP, HGFAC, HNF4A, IL1R1, IL6R, IRF1, LEPR, LIPA, PCCB, PLEC, PPP2R3A, RAB5C, ATXN2, SLC22A4, SLC22A5, FARP2, SH2B3,
PDIA5, TMEM87A, MS4A4A, TOMM7, DCHS2, TTC17, PRR12, DIP2B, MS4A6A, COLEC11, EPS8L3, CHD9, ACAD10, PARP10, SPPL2A, NLRP3, HYKK, CD300LF, JMJD1C, DOK7, RAB37, PKD1L3, LHFPL4, CARINH, GIMAP6,
MIR3936HG, MS4A4E, TH2LCRR, TSBP1-AS1, LINC02863
